Organism: Arabidopsis thaliana
Source: Gene Ontology annotations
Aspect: molecular function
Evidence codes: IBA biological aspect of ancestor; IDA direct assay; IEA electronic annotation

Genes annotated directly (7):
- PLA2-BETA (phospholipase A2-beta): enables, IDA PMID:12953106; IEA; IBA
- PLA2-GAMMA (Phospholipase A2 family protein): enables, IDA PMID:14550557; IEA; IBA
- PLA2-DELTA (Phospholipase A2 family protein): enables, IEA; IBA
- AT4G24160 (alpha/beta-Hydrolases superfamily protein): enables, IDA PMID:19700561; IBA
- AT4G29070 (Phospholipase A2 family protein): enables, IEA
- PLA2-ALPHA (Phospholipase A2 family protein): enables, IDA PMID:16140037; IDA PMID:16669612; IDA PMID:17692835; IEA; 1 more
- AT4G22305 (alpha/beta-Hydrolases superfamily protein): enables, IDA PMID:19918071

GO term: A2-type glycerophospholipase activity
A glycerophospholipase activity that cleaves the fatty acid attached to the sn-2 position of the glycerol group of a glycerophospholipid. Substrates include phosphatidylcholine, phosphatidylethanolamine, choline plasmalogen and phosphatides.
Identifier: GO:0004623
Synonyms: phospholipase A2 activity
Parent terms: is a glycerophospholipase activity; is a carboxylic ester hydrolase activity
